Organism: Drosophila melanogaster
Source: FlyEnrichr library GO Biological Process 2018
Set type: genes annotated to a Gene Ontology biological process

Genes (88):
Aatf, Ack, Akt, Alk, alpha4GT1, Atg7, Blm, Bruce, btl, Buffy, bun, Cad96Ca, cass, CG10702, CG15456, CG1791, CG31832, CG3277, CG41520, CG4238, CG7546, CG9593, CIAPIN1, Clk, csw,
Cul1, dco, Ddr, Debcl, Det, Diap1, Diap2, dmt, dnt, Dredd, Drep1, drl, Drl-2, DUBAI, Duox, E2f2, Egfr, Eph, fkh, gce, Hand, HDAC3, htl, Idgf2, InR,
JMJD6, Kaz, mask, Met, mof, Nf-YB, nanos, Nrk, pcm, Pdk1, Pink1, Prx3, Prx5, Psn, puc, Pvr, qless, Ras85D, Rbf, Ret, Ror, RYBP, sc, sens, sev,
SkpA, slmb, Sox15, spi, Tie, tor, Ubc6, Ubr3, Usp5, vito, vn, wrd, yki

Set: negative regulation of programmed cell death (GO:0043069)
